Set: SNX16
Species: Homo sapiens
Database: Harmonizome dataset Pathway Commons Protein-Protein Interactions
Description: sorting nexin 16. This gene encodes a member of the sorting nexin family. Members of this family contain a phox (PX) domain, which is a phosphoinositide binding domain, and are involved in intracellular trafficking. The function of this protein has not been determined. This gene results in three transcript variants encoding two distinct isoforms. [provided by RefSeq, Jul 2008] (NCBI Entrez Gene Database, 64089)
Link: http://www.ncbi.nlm.nih.gov/gene/64089
Set type: interacting protein
Association: protein-protein associations from low-throughput or high-throughput protein-protein interaction data
Measurement: association by data aggregation

Genes (1):
- ELAVL1 (ELAV like RNA binding protein 1)
